Gene set: endoribonuclease
Species: Homo sapiens
Database: Harmonizome dataset GeneRIF Biological Term Annotations
Set type: biological term
Association: gene-biological term associations from literature-supported statements describing functions of genes
Measurement: association by literature curation

Genes (7):
- ENDOU (endonuclease, poly(U) specific)
- PER1 (period circadian regulator 1)
- RNASEK (ribonuclease K)
- DROSHA (drosha ribonuclease III)
- ERN1 (endoplasmic reticulum to nucleus signaling 1)
- APEX1 (apurinic/apyrimidinic endodeoxyribonuclease 1)
- RNASEL (ribonuclease L)
